Relations of Homo sapiens DRAM2 in curated interaction databases, through Pathway Commons

DRAM2 interacts with ELAVL1 (BioGRID) [PMID 19322201]; LAMP1 (BioGRID) [PMID 35271311].